CTP binding
Candida dubliniensis CD36, Gene Ontology annotations

Binding to CTP, cytidine 5'-triphosphate.

Identifier: GO:0002135
Parent terms: is a pyrimidine ribonucleotide binding; is a anion binding
Aspect: molecular function
Evidence codes: IEA electronic annotation

Genes annotated directly (1):
- RAS1 (Ras family GTPase): enables, IEA
